GO term: microtubule minus-end
Species: Drosophila melanogaster
Database: Gene Ontology annotations
Description: The end of a microtubule that does not preferentially grow (polymerize).
Identifier: GO:0036449
Synonyms: microtubule minus end
Parent terms: is a microtubule end
Aspect: cellular component
Evidence codes: IBA biological aspect of ancestor

Genes annotated directly (1):
- Patronin (patronin): colocalizes with, IBA
